oxidative RNA demethylase activity
Bos taurus, Gene Ontology annotations

Catalysis of the removal of a methyl group from one or more nucleosides within a RNA molecule involving the oxidation (i.e. electron loss) of one or more atoms.

Identifier: GO:0035515
Synonyms: 2-oxoglutarate-dependent RNA demethylase
Parent terms: is a 2-oxoglutarate-dependent dioxygenase activity; is a demethylase activity; is a catalytic activity, acting on RNA
Child terms with annotated genes: mRNA N1-methyladenosine dioxygenase activity (1); mRNA N6-methyladenosine dioxygenase activity (3); tRNA demethylase activity (3)
Aspect: molecular function
Evidence codes: IBA biological aspect of ancestor; IEA electronic annotation; ISS sequence or structural similarity

Genes annotated directly (6):
- ALKBH1 (alkB homolog 1, histone H2A dioxygenase): enables, IBA; IEA
- ALKBH3 (alkB homolog 3, alpha-ketoglutarate dependent dioxygenase): enables, IEA
- ALKBH5 (alkB homolog 5, RNA demethylase): enables, IEA
- ALKBH7 (alkB homolog 7): enables, IEA; ISS
- FTO (FTO alpha-ketoglutarate dependent dioxygenase): enables, IEA
- JMJD6 (jumonji domain containing 6, arginine demethylase and lysine hydroxylase): enables, ISS

Further genes annotated to more specific terms (1):
METTL3
